tRNA methylation
Mus musculus, Gene Ontology annotations

The posttranscriptional addition of methyl groups to specific residues in a tRNA molecule.

Identifier: GO:0030488
Parent terms: is a RNA methylation; is a tRNA modification
Child terms with annotated genes: tRNA nucleoside ribose methylation (3); tRNA N1-guanine methylation (3); tRNA N2-guanine methylation (2); tRNA C5-cytosine methylation (4); mitochondrial tRNA methylation (3); tRNA (guanine-N7)-methylation (3); tRNA C3-cytosine methylation (4)
Aspect: biological process
Evidence codes: IBA biological aspect of ancestor; IDA direct assay; IEA electronic annotation; IMP mutant phenotype; ISO sequence orthology; ISS sequence or structural similarity

Genes annotated directly (18):
- Alkbh8 (alkB homolog 8, tRNA methyltransferase): involved in, IMP PMID:20123966; ISS; IBA; IEA; 1 more
- Bcdin3d (BCDIN3 domain containing): involved in, ISS; IEA; ISO
- Ftsj1 (FtsJ RNA 2'-O-methyltransferase 1): involved in, IEA; ISO
- Mettl2 (methyltransferase 2, methylcytidine): involved in, IMP PMID:28655767; ISS; IEA
- Mettl6 (methyltransferase 6, methylcytidine): involved in, IMP PMID:28655767; IEA; ISO
- Nsun2 (NOL1/NOP2/Sun domain family member 2): involved in, IMP PMID:22144916; IMP PMID:22885326; IDA PMID:31276587; IDA PMID:31287866; 2 more
- Nsun6 (NOL1/NOP2/Sun domain family member 6): involved in, ISS; IEA; ISO
- Tarbp1 (TAR RNA binding protein 1): involved in, IEA; ISS; IBA; ISO
- Thada (thyroid adenoma associated): involved in, IEA; ISO
- Thumpd3 (THUMP domain containing 3): involved in, IBA; IEA; ISO
- Trdmt1 (tRNA aspartic acid methyltransferase 1): acts upstream of or within, IMP PMID:16424344; ISO PMID:16424344 | involved in, IMP PMID:22885326
- Trmo (tRNA methyltransferase O): involved in, ISS; IEA; ISO
- Trmt10a (tRNA methyltransferase 10A): involved in, ISS; ISO
- Trmt112 (tRNA methyltransferase 11-2): involved in, IEA; ISO
- Trmt13 (tRNA methyltransferase 13): involved in, IEA; IBA
- Trmt5 (TRM5 tRNA methyltransferase 5): involved in, IEA
- Trmt6 (tRNA methyltransferase 6): involved in, IEA
- Trmt61a (tRNA methyltransferase 61A): involved in, IEA; IBA

Genes annotated directly: involved in, IBA (9):
Trmt9b, Trmt44, Tyw3, Wdr6, Thumpd2, Tyw2, Mettl1, Gtpbp3, Lcmt2

Further genes annotated to more specific terms (12):
Dalrd3, Trmt10b, Trmt1l, Trmt10c, Nsun4, Wdr4, Akt1, Trmt1, Hsd17b10, Sars1, Mettl8, Nsun3
